Structure: pharynx skeleton
Species: Mus musculus
Database: Alliance of Genome Resources curated wild-type expression
Identifier: EMAPA:18649
Parent terms: part of pharynx
Child terms with annotated genes: hyoid (67)
Aspect: anatomical structure

Genes expressed here (1):
- Pafah1b1 (platelet-activating factor acetylhydrolase, isoform 1b, subunit 1): (TS23, RNA in situ) PMID:21267068

Further genes annotated to more specific terms (67):
Acot6, Bcl2a1a, Bcl9l, Bmp5, Brpf3, Ccn2, Cit, Col10a1, Col11a1, Col11a2, Col27a1, Col9a1, Cthrc1, Cytl1, Ebi3, Emp3, Esr1, Fbln7, Fmod, Gaa, Gsta4, H2-T22, Haus4, Lars1, Matn1,
Mia, Mir140, Mir218-1, Mir218-2, Mir292, Mir29b-1, Mir29b-2, Mir34b, Mir34c, Mir375, Mir697, Mir770, Msrb3, Nans, Ncmap, Papss2, Peli2, Pkd1, Plcg2, Plekhb1, Podn, Runx2, Scn5a, Scyl1, Shc4,
Sim2, Smoc1, Sox8, Spmip6, Stard3nl, Sult1c2, Tmem50b, Tnfrsf11b, Tram2, Trmt10c, Trpv4, Tut7, Unc5cl, Vegfb, Wwp2, Zc3h18, Zfp553
